Organism: Rattus norvegicus
Source: miEAA, GO Annotations indirect mature

microRNAs (3):
rno-miR-203a-3p rno-miR-34a-3p rno-miR-34a-5p

microRNA set: positive regulation of glial cell differentiation (GO:0045687)
